Finnish Congenital Nephrotic Syndrome
Homo sapiens, Harmonizome dataset DisGeNET Gene-Disease Associations

Link: https://www.disgenet.org/browser/0/1/0/C0403399
Set type: disease
Association: gene-disease associations curated from genetic association studies
Measurement: genetic association by data aggregation from genome-wide association and other genetic association studies

Genes (10):
ALB, TREH, AFP, NPHS1, CRB2, TTC21B, NPHS2, APLP1, ALG1, TUBA1B
